microRNA set: Dilated cardiomyopathy
Species: Homo sapiens
Database: miEAA, miRPathDB KEGG mature

microRNAs (24):
- hsa-miR-4539
- hsa-miR-378e
- hsa-miR-378b
- hsa-miR-29b-3p
- hsa-miR-133a-3p
- hsa-miR-29a-3p
- hsa-miR-378i
- hsa-miR-378f
- hsa-miR-208b-3p
- hsa-miR-378d
- hsa-miR-8058
- hsa-miR-4720-5p
- hsa-miR-5089-3p
- hsa-miR-3661
- hsa-miR-3682-3p
- hsa-miR-4799-3p
- hsa-miR-5009-5p
- hsa-miR-378h
- hsa-miR-450a-2-3p
- hsa-let-7i-3p
- hsa-miR-422a
- hsa-miR-4529-3p
- hsa-miR-5588-5p
- hsa-miR-1-3p
